# cellular response to ethanol

Organism: Bos taurus
Source: Gene Ontology annotations
Aspect: biological process
Evidence codes: IEA electronic annotation; ISS sequence or structural similarity

Any process that results in a change in state or activity of a cell (in terms of movement, secretion, enzyme production, gene expression, etc.) as a result of an ethanol stimulus.

Genes annotated directly (2):
- ADCY7 (adenylate cyclase 7): involved in, ISS
- GLRA1 (glycine receptor alpha 1): involved in, ISS; IEA

Identifier: GO:0071361
Parent terms: is a response to ethanol; is a cellular response to alcohol
